# Methyl alpha-D-mannoside

Organism: Homo sapiens
Source: Probes & Drugs

Targets (4):
- LECA: biochemical pActivity 4.15
- BCAM0186: cellular pActivity 5.36
- FIMH: biochemical pActivity 5.66
- LECB: biochemical pActivity 4.38
